Transcription factor: ZFPM2 (zinc finger protein, FOG family member 2)
Species: Homo sapiens
Database: ChEA3 tissue library, heart
Content: genes co-expressed with the factor in samples of this tissue

Co-expressed genes (300):
ZNF169, ZNF69, ATF7IP2, ANKRD40, ZNF764, SLC25A45, UBE3D, CD226, CENPO, HNF1A, KCNH1, GGA3, PTMAP5, AC005336.5, SFSWAP, FTH1P11, SP3, PTMAP2, C1orf210, TAL1, IRF2, ZNF814, ST6GAL2, MTCO1P53, SLC22A2,
KIAA0513, FAM110A, WDR55, MTRNR2L5, ANKRD13C, RNF123, VPS37C, RPF2, FLAD1, METTL13, PCYT1B, SAMHD1, SRD5A3, RAB35, ANKHD1, HEXIM1, XRN1, ATF1, NUAK2, RAB3A, ADAMTSL2, SPTLC1, UBE2V2, RUFY1, SAP30BP,
PPA2, ARHGAP26, CDT1, DRG1, XPO5, USP49, POLD1, CGRRF1, ZMIZ1, BAIAP2L1, TXLNA, CD68, PMM2, KDM3A, DNTTIP2, ARFGAP2, GTF2IRD2, FXYD5, CAMK2D, SRSF4, DGCR2, PTGS1, SRSF1, SPPL2A, ISOC1,
ANKRD28, MAP3K5, LARP4B, AC113404.1, MCM5, B4GALT5, MED13, RIOK3, LCOR, GLB1, MTURN, CREBBP, NUMB, PPP4R2, U2AF2, MXD4, SMARCE1, SLIT2, PDS5A, GSE1, CFAP68, BTBD1, WDR26, ARPP19, NDUFS6,
PKHD1L1, ADIPOR1, ELOVL7, ARID1A, OGFRL1, PCM1, HSPA4, DDX21, KDM5C, GLUL, FTH1P10, SLC44A2, SDHC, TYRO3, NFIX, MYLK, ARL6IP4, ARL6IP5, CAVIN2, EIF3M, MLYCD, TACC2, TRAM1, CNOT1, ZMYM2,
COPB2, PARP1, RBM39, DKC1, SERINC3, PLEKHJ1, DCTN1, MTCO2P12, AC240274.1, OAZ1, H2AC12, USP15, TGFB1, MAP7D1, ZNF233, GLS, HEATR5B, RBM8A, CALM3, RNF217, ILF3, FAM13C, DLG2, TMEM131L, ZNF407,
STK33, FUS, ANK2, UBR1, ATE1, ANKAR, ZNF234, MANF, TDRD3, PTPN21, UBR2, ALS2, LAMA3, ERC1, RP11-667M19.9, CCDC141, TBC1D4, MPP7, BRD10, B3GALNT2, SERBP1, AKAP6, DEPDC5, MTRNR2L6, WDFY3,
HYKK, LIX1L, MAGI1, ZNF782, RNPC3, ADGRB3, ZNF662, CYB5R5, SOS2, CACNB2, FILIP1, ASH1L, RP11-849F2.7, KATNAL2, MPDZ, CYP7B1, PALM2AKAP2, ZFAND4, AGO4, SOX5, TUT4, GLP1R, MAP4K3, SGIP1, KIF13A,
MTRNR2L8, RTTN, UBR3, ZFYVE26, TCEANC, VWA8, MITF, SSH2, DCLK2, FSD1L, OXNAD1, GTPBP10, CDKL5, ACSL1, FRY, ATF7IP, KAT6B, PPP1R12B, DMD, DENND5A, ITSN2, CTD-2027I19.2, MEF2A, GARNL3, ASB14,
LCLAT1, STRN, YBX3, VPS8, KCTD9P4, EMSY, SPG11, ZNF418, DDX60L, NR2C2, ZNF283, ANKRD26, TBX20, ANKRD17, GNL3L, SPEF2, CACNA1C, MTSS1, ZNF236, ADGRL3, RAPGEF2, SORBS2, CEP112, ATRX, NUBPL,
CNTRL, MYO9A, TTC21B, ABHD18, RABEP1, NASP, PIK3R1, BMPR2, UBN2, NAV1, HERC1, KLF12, ARFGEF2, DMC1, NUDT6, DGKH, DNAJC24, SPTBN1, RAD51C, GJA1, CORIN, COG2, ETV1, SCAPER, MROH7,
KATNAL1, USP25, NBR1, DNAAF9, DST, AC024067.1, ZFX, PHLDB2, IFT172, FOXP2, ZNF431, LNPEP, FAM47E, NCOA2, ZNF559, KLHDC1, CLK4, LIMCH1, CBLL1, PLXNC1, ANKRD44, VPS36, SLC2A5, HCFC2, ZNF780B
